Gene list: MOK human kinase ARCHS4 coexpression
Species: Homo sapiens
Database: Enrichr library ARCHS4 Kinases Coexp
Set type: genes whose expression correlates most with the named gene across public RNA-seq samples
Resource: http://amp.pharm.mssm.edu/archs4

Genes (299):
ABCA13, ABCB9, AC073065.3, AC111200.2, AC156455.2, ACBD7, ADAMTSL3, AGBL2, AK7, ALDH3B1, ANKRD66, ANKUB1, AP005901.1, AP1M1, AP4S1, ARMC3, ASB3, ASTN2, BCAS4, C11orf16, C11orf97, C1orf87, C2orf81, C2orf92, C4orf36,
C7orf57, CA5A, CABCOCO1, CAPS, CAPS2, CAPSL, CATSPER2, CC2D2A, CCDC122, CCDC125, CCDC146, CCDC17, CCDC170, CCDC180, CCDC190, CCDC24, CCDC30, CCDC40, CCDC78, CD164L2, CDHR3, CDHR4, CEP126, CEP89, CETN2,
CFAP100, CFAP126, CFAP144, CFAP157, CFAP184, CFAP206, CFAP221, CFAP263, CFAP276, CFAP299, CFAP300, CFAP43, CFAP45, CFAP46, CFAP52, CFAP53, CFAP57, CFAP65, CFAP69, CFAP70, CFAP73, CFAP74, CFAP77, CFAP90, CFAP91,
CFAP92, CFAP97D1, CHST6, CHST9, CIBAR2, CIMAP1A, CIMAP3, CIMIP1, CIMIP5, CLBA1, CLHC1, CLIC6, CLXN, CNGA4, COL28A1, CPT1C, CR392000.1, CRX, CYB5R5, DCDC1, DCDC2B, DISP2, DLEC1, DNAAF1, DNAH10,
DNAH12, DNAH2, DNAH3, DNAH5, DNAH6, DNAH7, DNAH9, DNAI1, DNAI2, DNAI3, DNAI4, DNAL1, DNALI1, DRC1, DRC3, DRC7, DRC8, DRC9, DYNC2LI1, DYNLRB2, ECT2L, EFCAB12, EFCAB6, EFHC1, EPPIN,
ERICH3, FAM216B, FAM221A, FAM227A, FAM228B, FAM229B, FAM47E, FAM81B, FAM9C, FANK1, FBXL2, FHAD1, FOSL1, FOXJ1, FOXL2NB, FRMD4A, FRMPD2, GAB4, GALR1, GAS2L2, GDNF, GPR137C, GTF2IRD2, HCAR1, HERC2P5,
HERC2P8, HOATZ, HTN1, HTRA4, HYDIN, HYKK, ICA1L, IFT172, IFT22, IFT38, INTU, IQCK, IZUMO2, KATNBL1, KCNV1, KCTD19, KIAA2012, KIF6, KIR3DX1, KRTAP2-3, LDLRAD1, LETM2, LINC02210, LRP2BP, LRRC10B,
LRRC23, LRRC46, LRRC71, LRRC74B, LRTOMT, MAP3K19, MAPK15, MCF2L2, METTL2B, MGAT4C, MORN1, MORN3, MORN5, MRGPRX3, MS4A8, MTRFR, MYCBPAP, NEK5, NME5, NPFFR1, NPHP1, NUGGC, NWD1, ODAD1, ODF2L,
OLA1P3, OPHN1, OPRM1, ORC4, PACRG, PCDHA4, PKD1L2, PLEKHG7, PLEKHS1, PLPP2, POLR1G, PPIL6, PRR29, RAB36, RABL2A, RABL2B, RASAL2, ROPN1L, RP1, RP11-286N22.8, RP11-307A17.2, RP11-386I23.1, RP11-429P3.2, RP11-455G16.1, RP11-467J12.4,
RP11-484L7.2, RP5-1000K24.2, RPGRIP1L, RPS6KA5, RSPH1, RSPH10B, RSPH4A, SANBR, SAXO2, SHISA9, SLC35E3, SLC36A2, SLC9A4, SNTN, SPA17, SPACA9, SPAG17, SPAG6, SPAG8, SPATA17, SPATA18, SPATA6L, SPATS2, SPEF1, SPEF2,
SPIRE2, SRGAP1, STK33, STOML3, STPG1, SULT1C2, TARM1, TCEANC2, TCTN1, TCTN2, TEKT1, TEKT2, TEX9, TLCD2, TMEM192, TMEM212, TMEM231, TMEM232, TOGARAM2, TPPP3, TSLIG3C, TSPAN19, TTLL9, TUBA4B, UBXN10,
VWA3B, WDPCP, WDR38, WDR97, WTIP, XKR9, YWHAQP5, ZBBX, ZBTB8B, ZC3H11D, ZNF382, ZNF445, ZNF490, ZNF506, ZNF557, ZNF562, ZNF665, ZNF670-ZNF695, ZNF674, ZNF70, ZNF713, ZNF716, ZNF793, ZNF844
